16597596-TableS2-4
Homo sapiens, Harmonizome dataset GeneSigDB Published Gene Signatures

Study: PMID:16597596
Link: http://genesigdb.org/genesigdb/signaturedetail.jsp?signatureId=16597596-TableS2-4
Set type: PubMedID
Association: gene-PubMedID associations by PubMedID of publication reporting gene signature
Measurement: association by data aggregation

Genes (47):
STMN1 GART MCM3 CCT3 NASP MCM2 FAM216A DKC1 UNG HNRNPAB SNU13 GATD3 ATIC POP1 EXOSC8 PARP1 TSC22D2 PSMB5 RRP1B HPGDS ILF3 MIPEP SCAMP3 CCT7 ACYP1
NME1 NME1-NME2 ZMYND11 HOXA10 RPP40 PCNA CHEK2 CDK4 POLR2H APEX1 COMT MTHFD1 RAN SLC5A6 DHODH FARSA ODC1 POLR2F SAMM50 PMVK DNAJC9 RBM14
